Organism: Homo sapiens
Source: miEAA, miRTarBase mature

microRNAs (49):
hsa-miR-4285, hsa-miR-4514, hsa-miR-6819-5p, hsa-miR-92b-5p, hsa-miR-1915-3p, hsa-miR-940, hsa-miR-920, hsa-miR-4692, hsa-miR-6820-3p, hsa-miR-6812-5p, hsa-miR-5591-5p, hsa-miR-6893-5p, hsa-miR-4433a-3p, hsa-miR-6505-3p, hsa-miR-3144-5p, hsa-miR-3164, hsa-miR-6726-5p, hsa-miR-6764-5p, hsa-miR-6808-5p, hsa-miR-615-5p, hsa-miR-6770-5p, hsa-miR-4259, hsa-miR-4722-5p, hsa-miR-6717-5p, hsa-miR-4300,
hsa-miR-4270, hsa-miR-134-5p, hsa-miR-6855-5p, hsa-miR-335-5p, hsa-miR-6754-3p, hsa-miR-3118, hsa-miR-7113-5p, hsa-miR-3191-3p, hsa-miR-571, hsa-miR-6075, hsa-miR-491-5p, hsa-miR-3170, hsa-miR-92a-2-5p, hsa-miR-4652-5p, hsa-miR-617, hsa-miR-181d-3p, hsa-miR-5572, hsa-miR-412-3p, hsa-miR-7704, hsa-miR-1908-5p, hsa-miR-6737-5p, hsa-miR-6810-5p, hsa-miR-6754-5p, hsa-miR-4441

microRNA set: FIBCD1
